# GDP metabolic process (GO:0046710)

Organism: Mus musculus
Source: miEAA, GO Annotations indirect mature

microRNAs (2):
mmu-miR-9-5p mmu-miR-190a-5p
